Filoviridae Infections
Homo sapiens, DisGeNET, all sources

UMLS: C0242917
Class: Disease or Syndrome

Score below 0.1, mostly text-mined (13):
EDN1, IFNA1, IFNA13, IFNB1, IFNG, NPC1, TLR4, ARHGEF5, TIMELESS, HAVCR1, ERVW-1, ERVK-6, ERVK-20
